Organism: Danio rerio
Source: FishEnrichr library GO Biological Process 2018
Set type: genes annotated to a Gene Ontology biological process

Genes (22):
- als2a (alsin Rho guanine nucleotide exchange factor ALS2 a)
- cdh8 (cadherin 8)
- grid1a (glutamate ionotropic receptor delta type subunit 1a)
- grid1b (glutamate ionotropic receptor delta type subunit 1b)
- grid2 (glutamate ionotropic receptor delta type subunit 2)
- grik1a (glutamate ionotropic receptor kainate type subunit 1a)
- grik1b (glutamate ionotropic receptor kainate type subunit 1b)
- grik4 (glutamate ionotropic receptor kainate type subunit 4)
- grik5 (glutamate ionotropic receptor kainate type subunit 5)
- napaa (N-ethylmaleimide-sensitive factor attachment protein, alpha a)
- napab (N-ethylmaleimide-sensitive factor attachment protein, alpha b)
- napba (N-ethylmaleimide-sensitive factor attachment protein, beta a)
- napbb (N-ethylmaleimide-sensitive factor attachment protein, beta b)
- si:ch211-251b21
- si:dkey-110c1
- si:dkey-183j2
- slc17a6a (solute carrier family 17 member 6a)
- slc17a6b (solute carrier family 17 member 6b)
- slc17a7a (solute carrier family 17 member 7a)
- slc17a7b (solute carrier family 17 member 7b)
- slc17a8 (solute carrier family 17 member 8)
- unc13c (unc-13 homolog C (C. elegans))

Gene set: synaptic transmission, glutamatergic (GO:0035249)
